GO term: negative regulation of establishment of blood-brain barrier
Species: Gallus gallus
Database: Gene Ontology annotations
Description: Any process that decreases the rate, frequency or extent of the establishment of the blood-brain barrier, a selectively permeable structural and functional barrier that exists between the capillaries and the brain.
Identifier: GO:0090212
Synonyms: negative regulation of establishment of BBB
Parent terms: is a negative regulation of cell development; is a regulation of establishment of blood-brain barrier
Regulates: negatively regulates establishment of blood-brain barrier
Aspect: biological process
Evidence codes: IEA electronic annotation

Genes annotated directly (1):
- TTPA (alpha tocopherol transfer protein): involved in, IEA
